Organism: Macaca mulatta
Source: Gene Ontology annotations
Aspect: biological process
Evidence codes: IEA electronic annotation

Genes annotated directly (1):
- NOS1: involved in, IEA

Further genes annotated to more specific terms (1):
GUCY1A1

GO term: synaptic signaling by nitric oxide
Cell-cell signaling to or from a synapse, mediated by nitric oxide.
Identifier: GO:0099163
Parent terms: is a synaptic signaling
Child terms with annotated genes: trans-synaptic signaling by nitric oxide (1)
